Organism: Canis lupus familiaris
Source: Gene Ontology annotations
Aspect: molecular function
Evidence codes: IBA biological aspect of ancestor; IEA electronic annotation

Genes annotated directly (6):
- FIGNL1 (fidgetin like 1): enables, IBA; IEA
- KATNAL2 (katanin catalytic subunit A1 like 2): enables, IEA
- KATNAL1 (katanin catalytic subunit A1 like 1): enables, IEA; IBA
- KATNA1 (katanin catalytic subunit A1): enables, IEA; IBA
- SPAST (spastin): enables, IEA; IBA
- FIGN: enables, IBA; IEA

GO term: microtubule severing ATPase activity
Catalysis of the reaction: ATP + H2O = ADP + phosphate. Catalysis of the severing of a microtubule at a specific spot along its length, coupled to the hydrolysis of ATP.
Identifier: GO:0008568
Synonyms: ATP phosphohydrolase (tubulin-dimerizing); microtubule-severing ATPase activity
Parent terms: is a polypeptide conformation or assembly isomerase activity; is a catalytic activity, acting on a protein; is a ATP-dependent activity; is a microtubule destabilizing activity
